Set: MP_ABNORMAL_LENS_TOPOLOGY
Species: Mus musculus
Database: MSigDB 2026.2.Mm, Mammalian Phenotype Ontology
Description: abnormal position or orientation of the lens in relation to other structures of the eye
Exact source: MP:0020486

Members (12):
Adamtsl4, Aldh1a3, Alkbh1, Apaf1, Crim1, Hsf4, Ints15, Ltbp2, Rxra, Rybp, Smg9, Trpm3
